Organism: Drosophila melanogaster
Source: FlyBase phenotype annotations (phenotypic class, or the anatomical structure affected)

Genes whose perturbation gives this phenotype (9):
- Pcl (Polycomblike): Pcl<1> PMID:6813190; Pcl<3> PMID:6813190
- Prosbeta6 (Proteasome beta6 subunit): Prosβ6<1.tSa> PMID:8415617
- hth (homothorax): hth<C1> (male, somatic clone) PMID:10529430
- fj (four-jointed): fj<unspecified>
- egh (egghead): egh<1> PMID:4631596; egh<5> PMID:4631596
- trx (trithorax): trx<JY21> PMID:10224264; trx<3> PMID:10224264; trx<Z16> PMID:10224264; 4 more
- abd-A: abd-A<Uab-HH1> (ectopic) PMID:12397101; abd-A<Uab-R1> (ectopic) PMID:12397101
- exd (extradenticle): exd<1> PMID:7635057
- sub (subito): sub<Dub> (heat sensitive) PMID:8005447

Phenotype: abdominal tergite 2
Tergite of abdominal segment 2. Partially fused to tergite 1.
Identifier: FBbt:00004791
Parent terms: is a abdominal tergite; part of adult abdominal segment 2
